Organism: Gallus gallus
Source: Gene Ontology annotations
Aspect: cellular component
Evidence codes: IDA direct assay; IEA electronic annotation; ISS sequence or structural similarity

Genes annotated directly (3):
- CRY1 (cryptochrome circadian regulator 1): located in, IDA (part of retinal cone cell) PMID:21647441; IEA
- CRY2 (cryptochrome circadian regulator 2): located in, IEA
- RHO (rhodopsin): located in, IEA; ISS

Further genes annotated to more specific terms (2):
- GNAT2 (G protein subunit alpha transducin 2)
- PDE6C (phosphodiesterase 6C)

GO term: photoreceptor disc membrane
Stack of disc membranes located inside a photoreceptor outer segment, and containing densely packed molecules of photoreceptor proteins that traverse the lipid bilayer. Disc membranes arise as evaginations of the ciliary membrane during the development of the outer segment and may or may not remain contiguous with the ciliary membrane.
Identifier: GO:0097381
Parent terms: is a organelle membrane; part of photoreceptor outer segment
Child terms with annotated genes: cone photoreceptor disc membrane (2); rod photoreceptor disc membrane (1)
